Organism: Rattus norvegicus
Source: Gene Ontology annotations
Aspect: biological process
Evidence codes: ISO sequence orthology

Genes annotated directly (2):
- Neurod1 (neuronal differentiation 1): acts upstream of or within, ISO
- Nkx2-2 (NK2 homeobox 2): acts upstream of or within, ISO

GO term: pancreatic PP cell fate commitment
The commitment of a cell to a pancreatic PP cell fate and its capacity to differentiate into a pancreatic PP cell. A pancreatic polypeptide-producing cell is a cell in the pancreas that produces pancreatic polypeptide.
Identifier: GO:0003329
Parent terms: is a epithelial cell fate commitment; part of pancreatic PP cell differentiation
